interstrand cross-link repair
Drosophila melanogaster, Gene Ontology annotations

Removal of a DNA interstrand crosslink (a covalent attachment of DNA bases on opposite strands of the DNA) and restoration of the DNA. DNA interstrand crosslinks occur when both strands of duplex DNA are covalently tethered together (e.g. by an exogenous or endogenous agent), thus preventing the strand unwinding necessary for essential DNA functions such as transcription and replication.

Identifier: GO:0036297
Synonyms: ICL repair
Parent terms: is a DNA repair
Child terms with annotated genes: nucleotide-excision repair involved in interstrand cross-link repair (3)
Aspect: biological process
Evidence codes: IBA biological aspect of ancestor; IEA electronic annotation; IGI genetic interaction; IMP mutant phenotype

Genes annotated directly (6):
- spel1 (spellchecker1): involved in, IGI with Fancd2 PMID:21865299; IMP PMID:21865299
- Fancd2 (Fancd2): involved in, IMP PMID:18258493; IGI with spel1 PMID:21865299; IMP PMID:21865299; IBA
- Fancm (Fanconi anemia group M helicase): involved in, IBA
- Mnn1 (Menin 1): involved in, IMP PMID:18258493
- Snm1 (Snm1): involved in, IBA
- CG11986 (uncharacterized protein): involved in, IBA

Genes annotated directly: involved in, IEA (7):
- CG31807 (uncharacterized protein)
- CG13481 (uncharacterized protein)
- CG33552 (uncharacterized protein)
- CG17329 (uncharacterized protein)
- Fancl (fancl)
- CG14983 (uncharacterized protein)
- mus302 (mutagen-sensitive 302)

Further genes annotated to more specific terms (3):
mei-9, PolQ, Xpac
